Organism: Homo sapiens
Source: Gene Ontology annotations
Aspect: biological process
Evidence codes: IDA direct assay

Genes annotated directly (2):
- SCARB1 (scavenger receptor class B member 1): involved in, IDA PMID:12651854
- LBP: involved in, IDA PMID:8985160

GO term: lipopolysaccharide transport
The directed movement of lipopolysaccharides into, out of or within a cell, or between cells, by means of some agent such as a transporter or pore. A lipopolysaccharide is any of a group of related, structurally complex components of the outer membrane of Gram-negative bacteria. Lipopolysaccharides consist three covalently linked regions, lipid A, core oligosaccharide, and an O side chain. Lipid A is responsible for the toxicity of the lipopolysaccharide.
Identifier: GO:0015920
Synonyms: LPS transport
Parent terms: is a lipid transport; is a carbohydrate derivative transport
